Organism: Canis lupus familiaris
Source: Gene Ontology annotations
Aspect: molecular function
Evidence codes: IEA electronic annotation

Genes annotated directly: enables, IEA (4):
- ACOX2
- ACOXL
- ACOX1
- ACOX3

Further genes annotated to more specific terms (1):
- ACAA1 (acetyl-CoA acyltransferase 1)

GO term: acyl-CoA oxidase activity
Catalysis of the reaction: a 2,3-saturated acyl-CoA + O2 = a (2E)-enoyl-CoA + H2O2.
Identifier: GO:0003997
Parent terms: is a oxidoreductase activity, acting on the CH-CH group of donors, oxygen as acceptor
Child terms with annotated genes: pristanoyl-CoA oxidase activity (1); long-chain fatty acyl-CoA oxidase activity (2)
